# AGACGGG

Organism: Rattus norvegicus
Source: miEAA, miRBase Seed family mature

microRNAs (1):
rno-miR-483-5p
